CSPG5 (Homo sapiens): relations recorded in curated interaction databases

CSPG5 interacts with ALG11 (BioGRID) [PMID 33961781]; C1GALT1 (BioGRID) [PMID 33961781]; C1GALT1C1 (BioGRID) [PMID 33961781]; CAPZB (BioGRID) [PMID 35271311]; CDS1 (BioGRID) [PMID 33961781]; COLEC12 (IntAct/BioGRID) [PMID 28514442, 33961781]; CTSA (BioGRID) [PMID 32296183]; DIAPH1 (BioGRID) [PMID 35271311]; DLK1 (IntAct/BioGRID) [PMID 26186194, 28514442, 33961781]; DPP9 (BioGRID) [PMID 33961781]; ELOB (HPRD) [PMID 12559969]; ELOC (HPRD) [PMID 12559969]; ERBB3 (BioGRID) [PMID 15358134]; F2 (BIND) [PMID 1920434]; GALNT16 (BioGRID) [PMID 33961781]; GALNT2 (BioGRID) [PMID 33961781]; GALNT7 (BioGRID) [PMID 33961781]; GAPDHS (BioGRID) [PMID 33961781]; GET3 (IntAct) [PMID 32296183]; GOPC (BioGRID/HPRD) [PMID 12885772]; HIRA (BioGRID) [PMID 33961781]; HS2ST1 (BioGRID) [PMID 33961781]; LMBR1 (BioGRID) [PMID 33961781]; MLX (IntAct/BioGRID) [PMID 28514442, 33961781]; NOG (BioGRID) [PMID 33961781].
CSPG5 interacts with PTPN2 (IntAct/BioGRID) [PMID 27880917, 33961781]; SACM1L (BioGRID) [PMID 33961781]; SCAMP1 (BioGRID) [PMID 33961781]; SCN4A (BioGRID) [PMID 33961781]; SRP14 (BioGRID) [PMID 35271311]; TARBP1 (BioGRID) [PMID 33961781]; TCAF2 (BioGRID) [PMID 33961781]; TEFM (BioGRID) [PMID 33961781]; TMX1 (IntAct/BioGRID) [PMID 28514442, 33961781]; TNFRSF10B (BioGRID) [PMID 33961781]; UFL1 (BioGRID) [PMID 33961781].